Transcription factor: ZBTB38 (zinc finger and BTB domain containing 38)
Species: Homo sapiens
Database: ChEA3 tissue library, urinary
Content: genes co-expressed with the factor in samples of this tissue

Co-expressed genes (300):
HEG1 FRYL SLC35F5 AHCTF1 RP11-488L18.4 FNDC3B FGD6 OR3A2 AFF1 BMP2K NHS OR3A1 TM4SF18 SP100 PHLDB2 WWTR1 TNFSF10 ASXL2 MITF LPP ELK4 CHRDL1 ARB2BP OR1AC1P HIF1A
RASAL2 ATP2B4 SPANXN1 RASA2 GIT2 RESF1 ITGAV CYRIA TANK OSMR ENTPD4 TNIK OR1R1 PLCB4 RBMS2 NFKBIZ VMP1 CNST SETX TLR6 SLN ABCA1 CRYBG3 EREG EPG5
RAPH1 ATP13A3 PTPN14 PIK3CB DENND3 GNPTAB OGFRL1 STAG3 SIRPB1 TLR1 WDFY3 BLTP1 LRP12 CD58 CLDN1 TET2 CLOCK LAMP2 PTTG1P1 BMPR2 RP11-313J2.1 NBEAL1 UGCG UBASH3B ARFGEF2
NEFH DRC10 NCEH1 PARP14 MAML2 AK5 TBC1D5 ISM1 CYBRD1 MIA3 ERAP1 ZNFX1 VPS13C PAK2 GOLGB1 TMEM87B NPC1 VCPIP1 TRANK1 PIK3CA SIGLEC15 ANO6 ALS2 TRIP11 NCOA3
AAK1 GSAP FBXL4 DOCK5 ZNF441 RP11-153F5.3 BCHE LAMC1 PPP2R3A CAB39 RUNX2 ZNF160 ZNF700 DNAJB14 FBXO32 SYCP2 IL15 RP11-274B21.1 DTX3L ATL3 SEL1L3 STAM2 JAK1 MYOF TRAK2
CFH SLFN12 FHDC1 LNPEP LGALS8 NRG1 ITPR2 SLC43A3 RNF149 RPS6KA3 ZNF141 PLD1 SEL1L TOR1AIP1 DOCK10 PARP8 ARHGAP29 EPS15 RPL7L1P10 ZFP28 GLIS3 GCSAML REEP3 SEC24B CTSLP4
USF3 PROS1 IRF2 LY75 EOGT MANBA TMEM131 RPS29P22 TGFB2 LRCH1 ZC3H11A PTPRE CCDC50 PIKFYVE LYST TMEM14EP SCARB2 LRRN4 SSH2 ITSN2 C3orf52 PARP4 ZBED6 GGNBP1 TEP1
MAP3K2 ENTPD7 EFR3A SIRPA MBNL1 PDLIM5 CD40 SOAT1 PARP9 RP3-389A20.5 TDRD9 TMPPE KCNMA1 NEMP2 RAPGEF2 ESYT3 TBL1XR1 KPNA4 TDRD10 CCDC186 SOCS5 ITGB3 USP34 EFCAB14 AHNAK
RP11-479G22.7 ETV6 KCNQ3 MFSD6 AC096921.2 ADGB CFLAR GCSAM SKIL HSPBAP1 PTBP3 ADAM28 ASH1L RP11-474D14.2 TACC1 COG5 HIVEP2 SLFN5 ANKIB1 ACAP2 MYLK ZNF407 MERTK SLAMF8 LRRC18
TGOLN2 CYCSP24 TEAD1 RAB11FIP1P1 PCGF5 BLZF1 AKAP11 GAB1 TBX15 PPFIBP1 RP11-541M12.3 ATP10D COBLL1 LUM OR52B5P RP11-162G10.1 MEGF9 WFDC3 WASHC4 CLASP1 INO80D RP11-460N11.2 STAT1 DDX60L KMT2C
RP11-274J7.3 IL1R1 FCGR2C RSPRY1 UBA6 GBP3 CCSER2 TPM3P9 SLF2 IGF2R USP53 SLC30A1 MKLN1 ATR IL7 FYCO1 TMEM144 IQGAP1 TFPI CRISPLD2 RAB8B CD302 TCP11L2 PRKAA1 TMEM178B
UBE3B RC3H1 DPYD CA13 ZNF217 C3 VPS13D ROCK2 SOS1 ALPK1 MAN2A1 PLXNC1 SSH1 SLC9C1 SP140L RP11-176H8.1 MLKL RP11-244H3.4 MLH3 THRB SEC24D MALT1 CLIP4 ZBTB41 AC002542.2
